Gene list: oxoglutarate dehydrogenase complex
Species: Homo sapiens
Database: Harmonizome dataset GO Cellular Component Annotations 2025
Description: A complex of multiple copies of three enzymatic components: oxoglutarate dehydrogenase (lipoamide) ; EC:1.2.4.2 (E1), dihydrolipoamide S-succinyltransferase ; EC:2.3.1.61 (E2) and dihydrolipoamide dehydrogenase ; EC:1.8.1.4 (E3); catalyzes the overall conversion of 2-oxoglutarate to succinyl-CoA and carbon dioxide (CO2). (Gene Ontology, GO_0045252)
Link: http://amigo.geneontology.org/amigo/term/GO:0045252
Set type: cellular component
Association: gene-cellular component associations from curated gene annotations
Measurement: association by literature curation

Genes (9):
- ABHD11 (abhydrolase domain containing 11)
- OGDHL (oxoglutarate dehydrogenase L)
- DBT (dihydrolipoamide branched chain transacylase E2)
- OGDH (oxoglutarate dehydrogenase)
- DLST (dihydrolipoamide S-succinyltransferase)
- KAT2A (lysine acetyltransferase 2A)
- KGD4 (alpha-ketoglutarate dehydrogenase subunit 4)
- LDHD (lactate dehydrogenase D)
- BCKDK (branched chain keto acid dehydrogenase kinase)
